microRNA set: GEMIN5
Species: Homo sapiens
Database: miEAA, miRTarBase mature

microRNAs (8):
- hsa-miR-877-3p
- hsa-miR-324-5p
- hsa-miR-1303
- hsa-miR-34a-5p
- hsa-miR-10a-5p
- hsa-let-7b-5p
- hsa-miR-16-5p
- hsa-miR-155-5p
